Organism: Homo sapiens
Source: MSigDB 2026.2.Hs, GO biological process

Members (5):
NOD2, SOX4, NCKAP1L, SOX13, LEF1

Set: GOBP_POSITIVE_REGULATION_OF_GAMMA_DELTA_T_CELL_ACTIVATION
positive regulation of gamma-delta T cell activation
Exact source: GO:0046645
